Organism: Homo sapiens
Source: DSigDB
Evidence: text mining of abstracts

Genes named with it (5):
- ACHE (acetylcholinesterase (Yt blood group)): PMID 22002176, 21931962, 23356336, 24780534, 24502134, 21724258
- CASP3 (caspase 3): PMID 22546541, 24999230, 24434723, 22634143, 23983455
- PALLD (palladin, cytoskeletal associated protein): PMID 21985924, 23940789, 20655086, 24549493, 22406285, 25018222
- SLC7A1 (solute carrier family 7 member 1): PMID 21305274, 24874794, 21074853, 21074853, 21984662, 23810212
- SOD1 (superoxide dismutase 1): PMID 24302673, 21074853, 24364672, 24764154, 24073338

Compound: Landmaster
